GO term: mitotic metaphase chromosome alignment
Species: Schizosaccharomyces pombe
Database: Gene Ontology annotations
Description: A chromosome localization process whereby chromosomes are positioned in a specific order and orientation at the metaphase plate (spindle equator), during mitotic chromosome segregation. This alignment ensures that each daughter cell will receive the correct number of chromosomes during cell division.
Identifier: GO:0007080
Parent terms: is a metaphase chromosome alignment; is a mitotic cell cycle process; part of mitotic sister chromatid segregation
Child terms with annotated genes: attachment of mitotic spindle microtubules to kinetochore (43); microtubule plus-end directed mitotic chromosome migration (2); repair of mitotic kinetochore microtubule attachment defect (5); mitotic metaphase chromosome recapture (5)
Aspect: biological process
Evidence codes: IBA biological aspect of ancestor; IEA electronic annotation

Genes annotated directly (1):
- klp6 (kinesin-8 family plus-end directed microtubule motor Klp6): involved in, IEA

Genes annotated directly: involved in, IBA (4):
cnp1, hht2, hht1, hht3

Further genes annotated to more specific terms (45):
- alp14 (microtubule polymerase alp14)
- alp7 (kinetochore-associated protein Alp7)
- ark1 (aurora kinase)
- ask1 (DASH complex subunit Ask1)
- bir1 (survivin Bir1)
- bub1 (protein kinase Bub1)
- bub3 (mitotic spindle checkpoint WD repeat protein Bub3)
- cdc13 (G2/M B-type cyclin Cdc13)
- cdc2 (cyclin-dependent protein kinase Cdk1/Cdc2)
- clp1 (Cdc14 family protein phosphatase Clp1)
- cnd2 (condensin complex non-SMC subunit Cnd2)
- cnp3 (centromere protein)
- csm1 (microtubule-site clamp monopolin complex subunit Csm1/Pcs1)
- cut7 (kinesin-5 family plus-end directed microtubule motor, bimC subfamily Cut7)
- dad1 (DASH complex subunit Dad1)
- dad2 (DASH complex subunit Dad2)
- dad3 (DASH complex subunit Dad3)
- dad4 (DASH complex subunit Dad4)
- dad5 (DASH complex subunit Dad5)
- dam1 (DASH complex subunit Dam1)
- dhc1 (dynein heavy chain, minus-end directed microtubule motor Dhc1)
- dis1 (TOG/XMAP215 microtubule plus end tracking polymerase Dis1)
- dlc1 (dynein light chain Dlc1)
- duo1 (DASH complex subunit Duo1)
- hrk1 (haspin-like kinase Hrk1)
- klp2 (kinesin-14 family minus-end directed microtubule motor Klp2)
- klp5 (kinesin-8 family plus-end directed microtubule motor Klp5)
- klp9 (kinesin-6 family microtubule motor protein Klp9)
- mad1 (mitotic spindle checkpoint protein Mad1)
- mal3 (microtubule-binding protein Mal3)
- mde4 (microtubule-site clamp monopolin complex subunit Mde4)
- mis12 (MIS12/MIND complex Mis12)
- mis13 (MIS12/MIND complex Mis13/Dsn1)
- ndc80 (protein Ndc80)
- nnf1 (MIS12/MIND complex subunit Nnf1)
- nsk1 (Clp1-interacting, microtubule plus-end binding Nsk1)
- nuf2 (protein Nuf2)
- plo1 (Polo kinase Plo1)
- sgo1 (shugoshin Sgo1)
- sgo2 (shugoshin Sgo2)
- sos7 (protein sos7)
- spc19 (DASH complex subunit Spc19)
- spc34 (DASH complex subunit Spc34)
- spc7 (outer kinetochore KNL network protein, KNL-1 family member, blinkin, Spc7)
- swi6 (heterochromatin (HP1) family chromodomain protein Swi6)
